Organism: Homo sapiens
Source: miEAA, HMDD precursor

microRNAs (4):
hsa-mir-146a, hsa-mir-33a, hsa-mir-15b, hsa-mir-155

microRNA set: Japanese Encephalitis Virus Infection
